MARK2 (microtubule affinity regulating kinase 2)
Homo sapiens, KEA3, The Kinase Library library

Content: substrates predicted from peptide-array kinase motifs

Predicted substrates (770):
ABCB5 ABL1 ABLIM1 ABLIM3 ACACB ACIN1 ADAM17 ADCY6 ADD1 ADGRG2 ADGRL2 ADGRL3 AFDN AHCTF1 AIF1 AJM1 AKAP11 AKAP13 AKAP5 AKAP9 AKR1A1 ALKBH5 ALS2 ANK2 ANKRD27
ANKRD55 AP1AR APBA1 APBA2 APC APC2 ARAF ARAP2 ARAP3 ARFGAP2 ARFGEF1 ARHGAP15 ARHGAP23 ARHGAP27 ARHGAP30 ARHGAP31 ARHGAP32 ARHGAP33 ARHGAP45 ARHGAP9 ARHGEF17 ARHGEF2 ARHGEF7 ARID5B ATAD2
ATF4 ATN1 ATP5IF1 BAHD1 BBX BCAR1 BCAS3 BCL9L BCOR BECN1 BEND3 BICC1 BIN2 BLM BLTP1 BLTP3B BLVRA BOD1L1 BPTF BRCA1 BRCA2 BRCC3 BRD1 BSDC1 BSN
BTK C2CD2L CACNA1G CAMSAP2 CAPN1 CARD11 CARMIL2 CASKIN2 CAVIN2 CBX8 CBY1 CCAR1 CCDC18 CCDC85A CCDC85C CCDC88A CCDC88B CCNY CCT3 CD22 CDC25C CDC26 CDC42EP4 CDK17 CDK18
CDK5R1 CDK5RAP2 CDT1 CDYL2 CELSR3 CENPI CEP131 CEP170 CEP41 CEP57 CEP68 CEP85L CERT1 CFI CFTR CGN CHAT CHMP1A CHMP4B CIAPIN1 CIC CIITA CKM CLASP1 CLASP2
CLIP1 COBL COG3 CPPED1 CPS1 CPSF4 CREBBP CRK CRTC1 CRTC2 CRTC3 CTBP1 CTBP2 CTNND1 CTNND2 CUEDC1 CUL4A CUX1 CYP7B1 CYS1 DAB2IP DAPK1 DAPK2 DAZL DBNL
DCAF10 DCLK1 DCLRE1A DCUN1D4 DDX28 DELE1 DENND1A DENND1B DENND3 DENND5B DENND6A DEPDC7 DLG5 DMWD DNAJB1 DNAJC21 DNAJC7 DNAJC9 DNMT1 DOCK2 DOCK7 DOCK8 DOK3 DSP DTL
DTX1 DTX2 DVL3 E2F1 E2F7 ECT2 EDC4 EEIG1 EEPD1 EIF3M EIF4ENIF1 EIF4G1 EIF4G2 EIF4G3 ELF3 ELK3 EML3 ENDOG EP300 EPB41 EPB41L3 EPB41L4A EPN2 EPN3 EPRS1
EPS15L1 EPS8L1 ERBB2 ERBIN ERC1 ERCC6L ESD EVL EXOC1 EXPH5 FADD FAM117B FAM135A FAM171B FAM199X FAM234A FAM91A1 FANCM FASN FBF1 FCHO2 FCMR FEZ1 FGD1 FGD6
FGF13 FHOD3 FLNA FLNB FMNL2 FMNL3 FNDC3B FNIP1 FOXO1 FOXO3 FRMD4A FRMD4B FRMD6 FRMPD3 FRYL FYTTD1 GABRB3 GAL GALNT2 GDI2 GEM GEMIN6 GFPT1 GGA2 GLCCI1
GLI1 GNL3L GOPC GPHN GPR137C GPR174 GPRC5A GPSM2 GPSM3 GTSE1 GYS1 HDAC4 HDAC5 HDAC7 HDAC9 HDGFL2 HECW1 HECW2 HERC1 HERC4 HGS HIPK2 HIVEP3 HK2 HNRNPM
HOMER3 HRH1 HTT HUWE1 IFT54 IGFBP1 INPP5E INVS IQGAP2 ISCU ITPKB ITPRID2 ITSN2 IVL JAKMIP1 JAKMIP2 JCAD JMJD1C JPH3 KALRN KANK1 KANK2 KANSL1L KCNA5 KCNB2
KCNH2 KCNJ3 KCNK10 KCNK2 KCNN3 KCNQ5 KCTD20 KIAA0586 KIAA1210 KIAA1217 KIAA1549L KIAA1614 KIDINS220 KIF13A KIF13B KIF16B KIF1A KIF1C KIF21B KIF23 KIF27 KIF2A KIFC3 KLC2 KLC3
KLC4 KMT2D KRCC1 KRIT1 KSR2 LAYN LCP1 LGR5 LIMCH1 LMO7 LMTK2 LRFN1 LRIG3 LRP1 LRRC1 LSM7 LSR LURAP1 LXN LYL1 LYSMD1 LZTS1 MACC1 MAP1A MAP1B
MAP1S MAP2 MAP3K12 MAP3K5 MAP3K7 MAP3K9 MAP4 MAP7 MAP7D1 MAPKBP1 MAPT MARCHF3 MARCHF7 MAST1 MAST2 MAST3 MAST4 MASTL MATR3 MB21D2 MCOLN2 MCU MED13L MELK METTL3
MGLL MGRN1 MICAL3 MID1 MID2 MINK1 MISP MKI67 MKNK1 MLLT10 MLPH MME MNAT1 MON1A MPL MRPL17 MTCL1 MTCL2 MTFR1L MTMR1 MTMR2 MTMR3 MTMR4 MTRR MTSS2
MTUS1 MUC16 MYCN MYH1 MYH11 MYH15 MYH2 MYH3 MYH6 MYH7 MYLK2 MYO18A MYO9A MYOM2 N4BP3 NAA35 NAV1 NAV2 NCF1 NCOA6 NCOR2 NEK3 NEK6 NET1 NF1
NF2 NFRKB NGDN NKRF NOAZFP NOL10 NOL4 NOP2 NOP56 NOP58 NOSIP NPR1 NRIP1 NSUN5 NUP153 NUP98 OAS2 OSBPL10 OSBPL11 OSBPL7 OTOP3 PACSIN3 PAK6 PANK4 PAPOLG
PARD3 PARD3B PARP1 PCDH12 PCTP PDE11A PDE3B PDE4B PDE4D PDZD2 PDZD7 PEAK1 PELI1 PELP1 PEX3 PFDN4 PGAM1 PGAM4 PGK1 PGM1 PHF12 PHLDB1 PHLPP2 PI4KB PIEZO1
PIEZO2 PIK3R1 PIKFYVE PIM3 PIP5K1B PITPNM1 PKP3 PKP4 PLA2G4C PLCH2 PLEC PLEKHA5 PLEKHA6 PLEKHH2 PLEKHM1 PLEKHM3 PLEKHO1 PLEKHO2 PLIN5 PLK1 POF1B POM121 POM121C PPFIA1 PPFIBP1
PPIP5K1 PPIP5K2 PPP1R12A PPP1R12B PPP1R12C PPP1R13L PPP6R3 PRAG1 PRDX3 PREP PRICKLE2 PRKAR2A PRKD1 PRKD2 PRKD3 PROB1 PROX1 PRPF8 PRR14 PRRC2A PRRC2C PRRT3 PRXL2B PSD4 PTPN11
PTPN13 PTPN3 PTPN5 PTPN6 PTPN7 PUM1 PVALB R3HCC1 R3HDM1 RAB11FIP1 RAB11FIP2 RAB11FIP4 RAB18 RAB29 RAB3IP RABEP1 RAI1 RAI14 RALGAPA1 RALGPS2 RANBP1 RANBP2 RANBP9 RAP1A RAP1B
RAP2A RAP2B RAP2C RAPGEF1 RAPGEF2 RASGRP2 RASIP1 RBBP6 RBM22 RC3H2 RECQL4 REEP1 REEP2 REEP3 REEP4 RELCH REM2 RERE RFFL RGL2 RGS10 RGS3 RHPN2 RIMS1 RIMS2
RIMS3 RIPK2 RIPK4 RNF169 RPA1 RPAP3 RPL13 RPL18A RPL3 RPRD1A RPS17 RPTOR RRAD RSBN1 SACK1B SACK1G SAMD4A SASH1 SAXO6 SCD SCEL SCLT1 SCN8A SDCBP SDCBP2
SDHA SELENON SENP2 SENP6 SENP7 SERPINB6 SETMAR SF3A3 SFPQ SH2B1 SH2B3 SH2D3C SH2D5 SH3BP4 SH3BP5L SH3D19 SHANK1 SHANK2 SHANK3 SHC3 SHROOM3 SHROOM4 SIPA1L2 SIRT1 SIRT7
SKIC2 SLC12A4 SLC14A2 SLC18B1 SLC24A2 SLC2A13 SLC30A1 SLC45A4 SLC51B SLC8A1 SLC8A2 SLC8A3 SLC9A3 SLC9A5 SLK SMARCC1 SMTN SNRK SNRNP200 SNTB2 SNX4 SOX5 SOX6 SP140 SPAG5
SPAG9 SPAST SPECC1 SPEG SPG11 SPHK2 SPIRE2 SPTAN1 SRCAP SRGAP1 SRPRB SRRM2 SRSF1 SRSF9 SSH1 SSH2 SSH3 SSR3 SSTR1 STAR STARD10 STARD13 STIM1 STIM2 STIP1
STK11 SYNE1 SYNE2 SYNJ1 SYNRG SYTL3 SYTL4 TAB2 TAOK1 TASOR2 TBC1D10A TBC1D14 TBC1D22B TBCC TC2N TCERG1 TDP1 TELO2 TENM4 THEMIS THEMIS2 THRAP3 TIAM1 TJP2 TLK1
TLN1 TMCC1 TMCC2 TMCC3 TMEM100 TMEM200A TNFRSF10A TNKS TNNC2 TNS1 TNS3 TOR1AIP1 TOR4A TP53BP2 TP53I11 TPCN1 TRIM25 TRIM32 TRIP10 TRIP12 TRPA1 TRPV1 TTLL11 TTN TUBB1
U2SURP UBA1 UBAP1 UBR5 ULK1 UPF1 USP31 USP40 USP6NL USP8 UTP14A UVSSA VCP VCPIP1 VIPAS39 VPS13D VPS50 WASHC2A WASHC2C WDR1 WDR81 WWC1 XIRP1 XPA XRCC2
XRCC5 YAP1 YLPM1 ZC3H18 ZC3HAV1 ZCCHC24 ZDHHC8 ZFC3H1 ZFP36L2 ZFP91 ZFYVE26 ZMYND8 ZNF275 ZNF318 ZNF337 ZNF394 ZNF609 ZNF740 ZNF84 ZNRF2
